Relations of Homo sapiens IL17RE in MSigDB transcription factor motif sets, through Pathway Commons

IL17RE has its expression controlled by CBFA2T2; CBFA2T3; ESR1; ETS2; GATA1; LEF1; RORA; RUNX1; SPI1; TEAD1.